# hexose transmembrane transport

Organism: Macaca mulatta
Source: Gene Ontology annotations
Aspect: biological process
Evidence codes: IEA electronic annotation

The process in which hexose is transported across a membrane. Hexoses are aldoses with a chain of six carbon atoms in the molecule.

Genes annotated directly: involved in, IEA (6):
- FDFT1 (farnesyl-diphosphate farnesyltransferase 1)
- MIF (macrophage migration inhibitory factor)
- SLC2A11 (solute carrier family 2 member 11)
- SLC2A12 (solute carrier family 2 member 12)
- SLC5A3 (solute carrier family 5 member 3)
- SLC5A9 (solute carrier family 5 member 9)

Further genes annotated to more specific terms (20):
DHRS7C, HNF1A, LOC715795, SLC27A1, SLC27A4, SLC2A1, SLC2A10, SLC2A2, SLC2A3, SLC2A4, SLC2A5, SLC2A7, SLC2A8, SLC2A9, SLC45A1, SLC5A1, SLC5A10, SLC5A2, SLC5A4, ZDHHC7

Identifier: GO:0008645
Parent terms: is a monosaccharide transmembrane transport
Child terms with annotated genes: fructose transmembrane transport (7); galactose transmembrane transport (2); mannose transmembrane transport (1); hexose import across plasma membrane (17); D-glucose transmembrane transport (21)
